GO term: aspartate:glutamate, proton antiporter activity
Species: Canis lupus familiaris
Database: Gene Ontology annotations
Description: Enables the transfer of a solute or solutes from one side of a membrane to the other according to the reaction: H+(out) + L-aspartate(in) + L-glutamate(out) = H+(in) + L-aspartate(out) + L-glutamate(in).
Identifier: GO:0000515
Parent terms: is a L-aspartate transmembrane transporter activity; is a L-glutamate:proton antiporter activity
Aspect: molecular function
Evidence codes: IEA electronic annotation

Genes annotated directly (1):
- SLC25A12 (solute carrier family 25 member 12): enables, IEA
